Histone-fold
Homo sapiens, Harmonizome dataset InterPro Predicted Protein Domain Annotations

Link: https://www.ebi.ac.uk/interpro/entry/IPR009072
Set type: protein domain
Association: protein-protein domain associations by sequence similarity to domain signatures
Measurement: association by computational motif search

Genes (69):
- ABTB2 (ankyrin repeat and BTB domain containing 2)
- ABTB3 (ankyrin repeat and BTB domain containing 3)
- CENPA (centromere protein A)
- CENPS-CORT (CENPS-CORT readthrough)
- CENPT (centromere protein T)
- CENPW (centromere protein W)
- CHRAC1 (chromatin accessibility complex subunit 1)
- DR1 (down-regulator of transcription 1)
- DRAP1 (DR1 associated protein 1)
- H2AB1 (H2A.B variant histone 1)
- H2AB2 (H2A.B variant histone 2)
- H2AC1 (H2A clustered histone 1)
- H2AC12 (H2A clustered histone 12)
- H2AC13 (H2A clustered histone 13)
- H2AC14 (H2A clustered histone 14)
- H2AC19 (H2A clustered histone 19)
- H2AC20 (H2A clustered histone 20)
- H2AC21 (H2A clustered histone 21)
- H2AC25 (H2A clustered histone 25)
- H2AC6 (H2A clustered histone 6)
- H2AC7 (H2A clustered histone 7)
- H2AC8 (H2A clustered histone 8)
- H2AJ (H2A.J histone)
- H2AP (H2A.P histone)
- H2AX (H2A.X variant histone)
- H2AZ1 (H2A.Z variant histone 1)
- H2AZ2 (H2A.Z variant histone 2)
- H2BC1 (H2B clustered histone 1)
- H2BC11 (H2B clustered histone 11)
- H2BC12 (H2B clustered histone 12)
- H2BC13 (H2B clustered histone 13)
- H2BC14 (H2B clustered histone 14)
- H2BC15 (H2B clustered histone 15)
- H2BC17 (H2B clustered histone 17)
- H2BC18 (H2B clustered histone 18)
- H2BC21 (H2B clustered histone 21)
- H2BC26 (H2B clustered histone 26)
- H2BC3 (H2B clustered histone 3)
- H2BC5 (H2B clustered histone 5)
- H2BC9 (H2B clustered histone 9)
- H2BW1 (H2B.W histone 1)
- H2BW2 (H2B.W histone 2)
- H3-3A (H3.3 histone A)
- H3-4 (H3.4 histone, cluster member)
- H3-5 (H3.5 histone)
- H3C1 (H3 clustered histone 1)
- H3C14 (H3 clustered histone 14)
- H4C16 (H4 histone 16)
- H4C7 (H4 clustered histone 7)
- LOC102724334 (histone H2B type F-S-like)
- MACROH2A1 (macroH2A.1 histone)
- MACROH2A2 (macroH2A.2 histone)
- NFYB (nuclear transcription factor Y subunit beta)
- NFYC (nuclear transcription factor Y subunit gamma)
- POLE3 (DNA polymerase epsilon 3, accessory subunit)
- POLE4 (DNA polymerase epsilon 4, accessory subunit)
- SOS1 (SOS Ras/Rac guanine nucleotide exchange factor 1)
- SOS2 (SOS Ras/Rho guanine nucleotide exchange factor 2)
- SUPT3H (SPT3 homolog, SAGA and STAGA complex component)
- TAF11 (TATA-box binding protein associated factor 11)
- TAF12 (TATA-box binding protein associated factor 12)
- TAF13 (TATA-box binding protein associated factor 13)
- TAF4 (TATA-box binding protein associated factor 4)
- TAF4B (TATA-box binding protein associated factor 4b)
- TAF6 (TATA-box binding protein associated factor 6)
- TAF6L (TATA-box binding protein associated factor 6 like)
- TAF8 (TATA-box binding protein associated factor 8)
- TAF9 (TATA-box binding protein associated factor 9)
- TAF9B (TATA-box binding protein associated factor 9b)
